Organism: Homo sapiens
Source: Gene Ontology annotations
Aspect: biological process
Evidence codes: IEA electronic annotation; ISS sequence or structural similarity

Genes annotated directly (1):
- FZD9 (frizzled class receptor 9): involved in, ISS; IEA

Further genes annotated to more specific terms (8):
LAMA1, LRP4, LARGE1, DAG1, LAMC1, MUSK, MESD, LAMB1

GO term: regulation of skeletal muscle acetylcholine-gated channel clustering
Any process that modulates the frequency, rate or extent of skeletal muscle acetylcholine-gated channel clustering.
Identifier: GO:1904393
Synonyms: regulation of skeletal muscle AChR clustering; regulation of skeletal muscle nicotinic acetylcholine receptor clustering
Parent terms: is a regulation of receptor clustering
Regulates: regulates skeletal muscle acetylcholine-gated channel clustering
Child terms with annotated genes: negative regulation of skeletal muscle acetylcholine-gated channel clustering (1); positive regulation of skeletal muscle acetylcholine-gated channel clustering (8)
